Organism: Homo sapiens
Source: ChEA3 tissue library, pancreas
Content: genes co-expressed with the factor in samples of this tissue

Co-expressed genes (300):
CTXN2, C11orf71, SPCS2, HARBI1, EMC7, ROM1, DHRS12, PHYH, LRRC37A7P, GABARAP, PUS3, SDHAF2, TMEM186, GPR19, HIRIP3, MEIG1, RXYLT1, COPZ1, TMBIM4, SPRYD7, NUDT7, GLOD4, TMEM17, ETFRF1, RXRG,
SAP18, RNLS, ARL3, CDADC1, PMVK, RP11-555K12.1, TATDN3, KBTBD3, RHCE, SERP2, ZC2HC1C, IMMP1L, SMIM10L1, NDUFAF1, TM2D3, KRT222, MED4, DMRTC1B, ALKBH3, TMEM208, BTG3, CRADD, SELENOF, HDDC3, STK33P1,
MEAF6, MTHFS, HPCA, C16orf46, COX4I1, MYOZ1, LYSMD2, FGF9, ELP4, FFAR4, SCP2, GOLT1A, CTBS, LCMT1, SMCO4, TMEM126A, TRAPPC3, AC020983.5, DNAAF6, LYSET, TMCO1, SCGB2A1, MISO1, EAPP, PPCS,
TIMM22, CNMD, GNG10, WBP4, RP3-461F17.1, XX-CR54.1, COX16, WASHC3, TMEM35B, VAMP4, TIMM9, MDP1, COMMD9, CIMAP1C, DHRS7, SKIC8, C11orf58, EEF1B2P1, IFTAP, SUSD4, ATP5MC2, PON3, UQCC6, CISD1, SRP14,
RP11-697E2.12, SRSF8, CWC15, LSM10, BCAS2, ATP5MG, RP11-462D18.2, COMMD3, SLC25A14, ANAPC16, GNG4, DEUP1, ORMDL2, GABARAPL2, PTS, ISCA2, TRAPPC4, SNAPC5, TMEM9B, VPS29, SFTPD, PARK7, PRPF18, C1orf50, RIMKLA,
THYN1, BCL2L10, C10orf143, SPESP1, ARL14EP, RPP38, NDUFA12, CMAS, SLC35G2, KTI12, ZNF32, MAGOH, MTERF2, IFT43, ZNF691, CCDC181, MISFA, C10orf95, LAMTOR5, WDR25, REEP5, RP11-179H18.5, CENPS, RALYL, TSGA13,
BORCS7, CNRIP1, SERGEF, C1D, RP4-657E11.10, GFRAL, NDUFC2, AC007906.1, CFAP68, VKORC1, IER3IP1, ESD, TMEM179B, RP1-128M12.3, TM2D1, MRPL46, PEBP1, CABCOCO1, SVBP, NSMCE3, NDUFB8, KICS2, GLT8D2, MANSC4, ST20,
ISCU, ACYP1, GGPS1, MED11, PEX7, ATF1, C11orf52, PIGBOS1, MICOS10, ACTR10, PRMT6, MTIF3, COX14, NUDC, DERL2, RTBDN, NSMCE1, COQ10A, NKAIN1, NTPCR, KRT18P59, RABIF, IFI27L1, SDHC, IQCK,
CDIP1, SAT2, MRPL24, AKTIP, TMEM126B, RPL13AP23, PPP1R1A, PDE6C, RP11-204M4.2, NSL1, SLC25A21, RPS26P13, RPL35AP3, AC004754.3, ACADM, EEF1AKMT1, SCCPDH, CRYL1, TDRD9, CDIPTOSP, KLHDC9, CDNF, LYRM1, AC068044.1, ALG5,
UFC1, TMEM258, MORN4, MTRES1, ZCWPW2, RP11-529A4.7, SNRPN, YIPF1, TMEM59, TCEAL1, TSR2, C1orf122, TAT, NDUFAB1, MRPS31, RP11-111F5.5, DNASE2B, GON7, CIMIP6, IFT25, WASHC2EP, ZP1, CFAP300, RIIAD1, PFDN2,
CHMP4A, MRPS14, RP11-111F5.2, UBE2D1, CUTC, MRPL57, SLC36A4, RPA2, LRRTM3, DPY19L2P4, CMB9-22P13.1, TCEAL6, COMMD6, FKBP2, TIGD7, SNRNP35, RPL13AP17, RPL32P29, POP5, BLOC1S1, RPL36AL, C1QTNF9B, STX8, SNRNP27, HAX1,
EMC9, ZNF962P, FBXO8, FDX1, PEX11B, RP4-675G8.3, SARNP, OR7E47P, POMP, UNC50, PKD2L2, EID1, PFDN5, RP11-218F4.2, EFCAB7, SMIM2, SNAPIN, MRLN, DPCD, NPC2, NAAA, ELAVL4, NENF, POLR3GL, RP11-231P20.2

Transcription factor: CENPBD1 (CENPB DNA-binding domain containing 1, pseudogene)
